Gene set: p53-Independent DNA Damage Response
Species: Homo sapiens
Database: Harmonizome dataset Reactome Pathways 2024
Link: https://reactome.org/PathwayBrowser/#/R-HSA-69610
Set type: pathway
Association: protein-pathway associations from curated pathways
Measurement: association by literature curation

Genes (39):
PSMD13, UBB, UBA52, PSMB2, PSMB3, PSMD11, PSMC2, PSMD7, PSMB1, PSMA2, PSMA4, PSMA7, SEM1, PSMD3, PSMD2, PSMA1, PSMB7, CHEK2, PSMB5, UBC, RPS27A, CHEK1, PSMA5, PSMD8, PSMD1,
PSMD12, ADRM1, PSMB6, PSMA6, PSMC4, PSMC1, PSMD6, PSMC6, PSMC3, PSMA3, CDC25A, PSMD14, PSMB4, PSMC5
